GO term: xylosyl alpha-1,3-xylosyltransferase activity
Species: Danio rerio
Database: Gene Ontology annotations
Description: Catalyzes the reaction: UDP-alpha-D-xylose + [protein with EGF-like domain]-3-O-(alpha-D-xylosyl-(1->3)-beta-D-glucosyl)-L-serine = UDP + [protein with EGF-like domain]-3-O-(alpha-D-xylosyl-(1->3)-alpha-D-xylosyl-(1->3)-beta-D-glucosyl)-L-serine. The enzyme, found in animals and insects, is involved in the biosynthesis of the alpha-D-xylosyl-(1->3)-alpha-D-xylosyl-(1->3)- beta-D-glucosyl trisaccharide on epidermal growth factor-like (EGF- like) domains.
Identifier: GO:0140560
Parent terms: is a UDP-xylosyltransferase activity
Aspect: molecular function
Evidence codes: IBA biological aspect of ancestor

Genes annotated directly (1):
- xxylt1 (xyloside xylosyltransferase 1): enables, IBA
